Cercopithecine betaherpesvirus 5 membrane protein RL11G (gene: RL11G)
Homo sapiens, Enrichr library Virus-Host PPI P-HIPSTer 2020

Set type: human proteins that interact, or are predicted to interact, with a virus or viral protein
Resource: http://phipster.org/

Genes (33):
- ALPK2 (alpha kinase 2)
- ARHGEF4 (Rho guanine nucleotide exchange factor 4)
- B2M (beta-2-microglobulin)
- BAG3 (BAG cochaperone 3)
- BRCA1 (BRCA1 DNA repair associated)
- CD8A (CD8 subunit alpha)
- CDK2 (cyclin dependent kinase 2)
- CSNK2A1 (casein kinase 2 alpha 1)
- CTNNB1 (catenin beta 1)
- EGFR (epidermal growth factor receptor)
- ESR1 (estrogen receptor 1)
- FN1 (fibronectin 1)
- GRB2 (growth factor receptor bound protein 2)
- GSK3B (glycogen synthase kinase 3 beta)
- ITGA4 (integrin subunit alpha 4)
- ITGB1 (integrin subunit beta 1)
- KIR3DS1 (killer cell immunoglobulin like receptor, three Ig domains and short cytoplasmic tail 1)
- LILRB1 (leukocyte immunoglobulin like receptor B1)
- LILRB2 (leukocyte immunoglobulin like receptor B2)
- MSN (moesin)
- SFN (stratifin)
- SRC (SRC proto-oncogene, non-receptor tyrosine kinase)
- STAT1 (signal transducer and activator of transcription 1)
- STAT3 (signal transducer and activator of transcription 3)
- TRIB3 (tribbles pseudokinase 3)
- TTN (titin)
- VCAM1 (vascular cell adhesion molecule 1)
- YWHAB (tyrosine 3-monooxygenase/tryptophan 5-monooxygenase activation protein beta)
- YWHAE (tyrosine 3-monooxygenase/tryptophan 5-monooxygenase activation protein epsilon)
- YWHAG (tyrosine 3-monooxygenase/tryptophan 5-monooxygenase activation protein gamma)
- YWHAH (tyrosine 3-monooxygenase/tryptophan 5-monooxygenase activation protein eta)
- YWHAQ (tyrosine 3-monooxygenase/tryptophan 5-monooxygenase activation protein theta)
- YWHAZ (tyrosine 3-monooxygenase/tryptophan 5-monooxygenase activation protein zeta)
